Organism: Homo sapiens
Source: Harmonizome dataset DisGeNET Gene-Phenotype Associations
Set type: phenotype
Association: gene-phenotype associations curated from genetic association studies
Measurement: genetic association by data aggregation from genome-wide association and other genetic association studies

Genes (330):
ABCD4, ACAN, ACE, ACTA2, ACTL6A, ADAMTS2, ADAMTS3, ADAMTS4, ADGRG6, ADIPOQ, ADM, ADNP, AEBP1, AGA, AHDC1, AKT1, AKT2, AKT3, ALB, ALDH18A1, AMH, AMHR2, AP1S2, AR, ARF1,
ARFGEF2, ARID1B, ARSA, ARSB, ARVCF, ARX, ASPNAT, ASXL1, ATAD1, ATP6V0A2, ATP6V1A, ATP6V1E1, ATP7A, ATRX, AUTS2, B3GLCT, BAZ1B, BCR, BMPER, BRAT1, BSCL2, C1R, C1S, CASP3, CBS,
CC2D2A, CCDC22, CCL2, CCL25, CD38, CD44, CD68, CHDH, CHRNG, CHST3, CLCN4, CLDN19, CLIP2, COL1A1, COL1A2, COL2A1, COL3A1, COL5A1, COL5A2, COMT, CRKL, CSF2, CTNNB1, CTNND2, CUL4B,
CX3CL1, CXCL8, CYLD, CYP19A1, DCT, DIS3L2, DLL3, DNAJC21, DSE, DUSP3, DVL1, DVL3, EBF2, EED, EFEMP1, EFEMP2, EHMT1, ELN, ELOVL4, ERGIC1, ERMARD, EZH2, FANCB, FARSB, FBLN5,
FBN1, FGD1, FGF1, FGFR1, FKBP14, FLI1, FLNA, FLNB, FN1, FOXE3, FPR1, FRAS1, FREM2, FUCA1, FZD2, GALNS, GAST, GLB1, GLI3, GLRA1, GNE, GNPTAB, GORAB, GP1BB, GPC3,
GPC4, GPC6, GPHN, GTF2I, GTF2IRD1, GUSB, HES7, HGSNAT, HIRA, HLA-DMA, HSPE1, HSPG2, IDS, IDUA, IFNG, IGF1, IGF2, IL10, IL17B, IL1A, IL1B, IL1RN, IL20, IL33, IL6,
IL9, INPP5E, INSR, IRX5, ISL1, ISLR2, IVD, JMJD1C, KDM5B, KIF7, KLHL7, LAMC2, LBP, LDHD, LFNG, LHCGR, LIMK1, LMNA, LOX, LRTM1, LTBP3, LTBP4, MAN2B1, MAP1B, MAPK1,
MAPRE2, MAT2A, MBTPS2, MED12, MEIS2, MESP2, MFAP5, MMP1, MMP2, MMP3, MPPE1, MYH11, MYH3, MYH7, MYLK, NAA10, NALCN, NEDD4L, NEU1, NF1, NFAT5, NFIA, NFKB1, NHS, NIPBL,
NOTCH2, NOTCH3, NPIPA1, NPIPA2, NSD1, NT5E, NXN, OCRL, OFD1, OPRM1, P3H1, P4HB, PACS1, PAEP, PAFAH1B1, PAGR1, PARPBP, PAX5, PHGDH, PIEZO2, PIGQ, PIGY, PIK3CA, PIK3R1, PKM,
PLD1, PLOD1, PLOD2, POGZ, POLA1, PORCN, PPP2CA, PRDM5, PRKG1, PTDSS1, PTGDS, PTK2B, PUF60, PYCR1, RAG2, RANBP2, RBM8A, RFC2, RIPPLY2, RNF13, ROM1, ROR2, RPGRIP1L, RPS27A, RPS6KA3,
RREB1, SATB2, SCN9A, SEC24C, SEMA5A, SERPINH1, SETBP1, SH3PXD2B, SHPK, SIN3A, SKI, SKIC2, SKIC3, SLC26A2, SLC26A4, SLC29A3, SLC2A1, SLC2A10, SLCO1B1, SLIT3, SMAD3, SMAD4, SMARCA2, SMARCB1, SMC3,
SMCHD1, SMUG1, SOCS3, SPECC1L, SPG7, SRD5A3, SRGN, STAT3, STRA6, SUCLA2, SUFU, SUZ12, TBL2, TBX1, TBX3, TGDS, TGFB1, TGFB2, TGFB3, TGFBR1, TGFBR2, TICAM2, TIMP1, TIMP2, TMC3,
TMCO1, TMED7, TMED7-TICAM2, TMEM107, TMEM67, TMEM70, TMEM94, TMTC3, TNF, TNFRSF11B, TNFRSF1B, TNFSF11, TP63, TRAM1, TRRAP, TTN, TUBB, UBA1, UBC, UFD1, VDR, WASHC5, WDHD1, WDR19, WDR35,
WNT5A, XRCC4, YWHAE, ZEB1, ZNF469

Gene set: Hernia
Link: https://www.disgenet.org/browser/0/1/0/C0019270
